# PMC7013392 F4

Organism: Homo sapiens
Source: Enrichr library PFOCR Pathways 2023
Set type: genes read from a pathway figure of a published paper
Resource: https://pfocr.wikipathways.org/

Genes (14):
CD14 NF1 JUND DAXX ECSIT TRADD GCK SRF FAS TRAF2 NLK ATF2 MPI MAX

Study: PMC7013392
